Organism: Homo sapiens
Source: Harmonizome dataset DisGeNET Gene-Disease Associations
Set type: disease
Association: gene-disease associations curated from genetic association studies
Measurement: genetic association by data aggregation from genome-wide association and other genetic association studies

Genes (33):
- ARHGAP31 (Rho GTPase activating protein 31)
- NOTCH1 (notch receptor 1)
- RBPJ (recombination signal binding protein for immunoglobulin kappa J region)
- RNASEH2B (ribonuclease H2 subunit B)
- RNASEH2C (ribonuclease H2 subunit C)
- SNRPB (small nuclear ribonucleoprotein polypeptides B and B1)
- FGFR1 (fibroblast growth factor receptor 1)
- TP63 (tumor protein p63)
- GPX4 (glutathione peroxidase 4)
- DOCK6 (dedicator of cytokinesis 6)
- EOGT (EGF domain specific O-linked N-acetylglucosamine transferase)
- AR (androgen receptor)
- COL4A2 (collagen type IV alpha 2 chain)
- OFD1 (OFD1 centriole and centriolar satellite protein)
- KRAS (KRas proto-oncogene, GTPase)
- TUBA1A (tubulin alpha 1a)
- HRAS (HRas proto-oncogene, GTPase)
- LPA (lipoprotein(a))
- ANO10 (anoctamin 10)
- NRAS (NRAS proto-oncogene, GTPase)
- ADAR (adenosine deaminase RNA specific)
- LAMB1 (laminin subunit beta 1)
- COLGALT1 (collagen beta(1-O)galactosyltransferase 1)
- DLL4 (delta like canonical Notch ligand 4)
- SAMHD1 (SAM and HD domain containing deoxynucleoside triphosphate triphosphohydrolase 1)
- COL4A1 (collagen type IV alpha 1 chain)
- ZNHIT3 (zinc finger HIT-type containing 3)
- TREX1 (three prime repair exonuclease 1)
- RNASEH2A (ribonuclease H2 subunit A)
- KIF1A (kinesin family member 1A)
- TCTN3 (tectonic family member 3)
- F5 (coagulation factor V)
- IFIH1 (interferon induced with helicase C domain 1)

Gene list: Acquired Porencephaly
Link: https://www.disgenet.org/browser/0/1/0/C0151860
